Organism: Homo sapiens
Source: ChEA3, GTEx co-expression library
Content: the 300 genes whose expression follows the factor's most closely across GTEx samples

Co-expressed genes (300):
IRF2BP1, MYPOP, ROGDI, UCK1, TUSC2, KLHL22, USF2, ZNF576, C19orf25, ZNF74, PPP1R3F, TBC1D13, FBXL15, PELI3, PSPN, TMEM161B-DT, ZNF444, RABL6, ZNF771, FDX2, TLE5, ZNF517, MLST8, CTBP1, GSK3A,
MBD3, ABHD14A, LAGE3, CDIP1, CAMTA2, KPTN, PANX2, PPP2R5B, SLC2A11, NAT14, AMIGO1, DEF8, NF2, RNF208, BTBD2, ZNF285, APBB1, ZNF48, COA5, TTBK1, USE1, SNRNP25, SERGEF, TTC7B, ADGRL1,
KLC2, RPS6KL1, ZSWIM9, PDCD6IP, MBLAC1, CRTC1, ZNF835, TMEM240, REEP2, CHST10, MRPS26, CA11, KDM5A, NABP2, AQR, ATP6V0E2, FAM219A, CACNG7, TFPT, CEND1, LINC01963, SNPH, PRRT3, ARHGDIG, MAPT,
MAP3K10, C19orf73, KHDC1, RUNDC3A, CCDC106, KCNJ9, ZGLP1, DENND4C, TNK2, NEURL4, ASPHD1, NGRN, BEGAIN, ZNF582-DT, AJM1, GNAZ, CIAO3, BRSK1, NEURL1, GPR162, LZTS3, NDUFB8, RBM4B, ZNF358, ZNF853,
DYNLL2, WDR83, KCTD6, PDZD4, KYAT1, CAMK2B, BCL7A, MON1A, PRR36, UBE2M, MAPK8IP2, MIEN1, IRGQ, ZNF32, SPATA2, C6orf136, APBA2, RNF220, ZER1, RHBDL1, L3MBTL2, VAPB, SAMD14, LAPTM4A, SBK1,
SCAMP5, FAM171A2, NUDT16L1, CIDECP1, DBNDD1, IQSEC2, APC2, ADAP1, AGAP3, TMEM25, DNAJC5, ATP6V0A1, PRPF40A, CD2BP2, PRRT1, FBXO44, KIAA0513, CKB, STUB1, RAP1B, DTX3, DEAF1, SNAI3-AS1, BRSK2, GFER,
CPT1C, SP3, SYT3, LMTK3, KIF1A, CASKIN1, AP3B2, PRKAA1, UBALD1, TSPOAP1, ANKRD50, LRRC4B, ACTL6B, MAPRE3, DUSP8, SLC71A1, RIPPLY2, SLC25A5-AS1, ZNF428, HSD11B1L, FOXRED1, KIF1B, GNAO1, FAM131B, KNDC1,
MLF2, SMCR5, MRPL48, PABPC1, SPTBN4, GDI1, POMGNT2, DNAJC27-AS1, SEPTIN10, FAM76B, PTGES2, SALL2, STMN3, NUDCD3, GNRHR2, C3orf18, ABHD8, CDK12, NUP107, LINC01750, STX1B, TBC1D24, GDAP1L1, TMEM222, FBXO41,
UNC5A, ELAVL3, TMEM129, SWAP70, B4GALNT4, FSD1, RIMKLA, DHX15, DOHH, ADNP2, ASIC1, CAMTA1, POLR3H, KLF6, MEGF8, TMEM81, CASTOR3P, CBX6, FAM217B, IQSEC3, MTSS2, PGBD5, UBE2L3, KCNT1, UBAP1L,
ZNF579, TCEAL2, AGAP2, OSER1-DT, DLG4, SMIM13, PRKD3, SNX27, TTC9B, CPLX1, TMEM229B, RNF215, JPH4, JPH3, GDF11, RAB15, HDHD2, SCAF8, DGKZ, SOBP, SH3D19, BCDIN3D-AS1, WSB2, SELENOW, HAGHL,
NPM2, CCNT1, ATP13A2, VSTM2B, DPP6, ANTKMT, WBP2, MRFAP1L1, PPM1H, PHACTR3, BSN, ZNF671, FRS3, SGTA, DCTN3, ELF1, MAPK9, FAM168A, KCNQ2, KCTD8, COBL, C14orf132, SPOUT1, SNN, CDK5,
LINC01574, RBM3, ERAL1, DOCK3, RAB11FIP4, LINC00641, VPS4A, IGSF21, AHR, GRIN1, CDH10, SAMD1, ATXN3, GOLGA7B, ATP2B2, SNCB, TMEM132A, SS18, VCF2, TMEM198, CCM2, SCN2B, CLIP3, AMER3, MKKS

Transcription factor: FIZ1 (FLT3 interacting zinc finger 1)
